Phenotype: energy coupled proton transmembrane transport, against electrochemical gradient
Species: Danio rerio
Database: ZFIN single-gene phenotypes, by affected structure or process
Description: The transport of protons across a membrane and against an electrochemical gradient, using energy from a source such as ATP hydrolysis, light, or electron transport.
Identifier: GO:0015988
Parent terms: is a proton transmembrane transport
Aspect: biological process

Genes whose perturbation gives this phenotype (1):
- pck1 (phosphoenolpyruvate carboxykinase 1 (soluble)): (decreased process quality) AB + MO1-pck1 ZDB-PUB-150523-4
